Gene list: MP_ABNORMAL_SPHINGOLIPID_LEVEL
Species: Mus musculus
Database: MSigDB 2026.2.Mm, Mammalian Phenotype Ontology
Description: anomaly in the amount of any of a class of lipids containing the long-chain amine diol sphingosine or a closely related base (a sphingoid)
Exact source: MP:0012230

Members (42):
- Abhd5 (abhydrolase domain containing 5)
- Acer1 (alkaline ceramidase 1)
- Acer2 (alkaline ceramidase 2)
- Acer3 (alkaline ceramidase 3)
- Asah1 (N-acylsphingosine amidohydrolase 1)
- Aspa (aspartoacylase)
- Atp10a (ATPase, class V, type 10A)
- Bbs2 (Bardet-Biedl syndrome 2)
- Cerk (ceramide kinase)
- Cers4 (ceramide synthase 4)
- Cers6 (ceramide synthase 6)
- Ces2a (carboxylesterase 2A)
- Creld2 (cysteine-rich with EGF-like domains 2)
- Cyp4f39 (cytochrome P450, family 4, subfamily f, polypeptide 39)
- Degs1 (delta 4-desaturase, sphingolipid 1)
- Degs2 (delta 4-desaturase, sphingolipid 2)
- Elovl1 (ELOVL fatty acid elongase 1)
- Galc (galactosylceramidase)
- Gk5 (glycerol kinase 5)
- Hgsnat (heparan-alpha-glucosaminide N-acetyltransferase)
- Hprt1 (hypoxanthine phosphoribosyltransferase 1)
- Mfsd2b (MFSD2 lysolipid transporter B, sphingolipid)
- Mmut (methylmalonyl-Coenzyme A mutase)
- Ndufa1 (NADH:ubiquinone oxidoreductase subunit A1)
- Nipal4 (NIPA-like domain containing 4)
- Npc1 (NPC intracellular cholesterol transporter 1)
- Ormdl3 (ORM1-like 3 (S. cerevisiae))
- Pklr (pyruvate kinase liver and red blood cell)
- Plin5 (perilipin 5)
- Pnpla1 (patatin-like phospholipase domain containing 1)
- Samd8 (sterile alpha motif domain containing 8)
- Sgms1 (sphingomyelin synthase 1)
- Sgms2 (sphingomyelin synthase 2)
- Sgpp1 (sphingosine-1-phosphate phosphatase 1)
- Sgpp2 (sphingosine-1-phosphate phosphatase 2)
- Slc25a48 (solute carrier family 25, member 48)
- Slc9a6 (solute carrier family 9 (sodium/hydrogen exchanger), member 6)
- Smpd1 (sphingomyelin phosphodiesterase 1, acid lysosomal)
- Spns2 (SPNS lysolipid transporter 2, sphingosine-1-phosphate)
- St3gal5 (ST3 beta-galactoside alpha-2,3-sialyltransferase 5)
- Tecr (trans-2,3-enoyl-CoA reductase)
- Zfp750 (zinc finger protein 750)
